# CP in midlateral temporal cortex

Organism: Homo sapiens
Source: Harmonizome dataset Allen Brain Atlas Prenatal Human Brain Tissue Gene Expression Profiles
Set type: tissue
Association: gene-tissue associations by differential expression of gene across tissues
Measurement: gene expression by microarray

High expression (1641):
BICRA, EIF4ENIF1, CYP2B6, NLRP8, FER1L6-AS2, KLHL33, SAXO5, CLDN20, FAM217A, BIVM, CLEC12A, OR4C45, SUPV3L1, TEX55, C18orf15, OR6N2, IGHMBP2, IL36RN, DEFB107B, NRAP, PPFIA2, DTNB, TTTY21, LOC100130071, MAB21L4,
PPP1R15B, LOC100268168, ANKRD40CL, DNAJC3-DT, F3, LOC100287015, SPANXN4, NPC1, PAPOLG, NXPE2, IL17REL, CPEB3, ESRP2, KCNQ1DN, EIF5AL1, LOC388248, TERT, LINC00307, DAGLB, PPIG, STXBP5, DTD2, CDX4, SMNDC1, PGLYRP2,
SMAD2, RSRC2, OR2T1, AARS2, CNBD1, PCDHB16, RCC1, OR4A47, FGD4, OR5T3, SLC52A2, DEFB115, TNPO2, ERVW-1, CREBRF, ZNF154, ZNF654, C8orf74, WHR1B, PMS2P9, KDM8, BRPF3, MARK2, LOC100129478, SNX15,
NUBP2, LOC401131, ZNF705D, TRIM15, UBAC1, DSG1, SMG1P1, LRRC2, LOC643630, TP53TG5, SMIM1, ZFAND2B, OR5AP2, KRTAP19-7, PPP1R12B, APTX, ZNF486, IFNA4, ZNF840P, GRB7, HJV, KHDC4, TMEM105, GAFA3, YIPF2,
PRAMEF12, C1orf185, TMEM242, ZNF674, KIAA1958, KLHL8, EEF1A1P32, GOLGA8EP, DEFB103B, GNAI1, CROCC, CAGE1, WBP2NL, OSBP, SLC35A3, ZPBP2, FIP1L1, RPL34-DT, LOC646870, FBN3, FRG2, EVI2B, OR5A2, KRT71, VENTXP1,
FAM13A-AS1, IL25, GIPR, ZC3H4, GPR82, KLHL15, HOXA9, DNTTIP2, CFHR1, SUN5, LGSN, NHSL3, HDIP1, ZNF385B, RASL11B, PRPF40B, DDX59, PPHLN1, OR5AC2, STAU2, TNFRSF10D, FAAP24, LOC644762, INE1, OSTN,
TRMT10C, ITGA10, SPATA7, GK2, HSH2D, KLRD1, SERPINB13, UXS1, RNF151, TMC3, ZNF678, SWT1, LOC646050, LINC00661, OR6M1, ABCE1, GCNT4, DCHS2, SLC45A2, USP30-AS1, KLRK1, ATG3, HERC3, SUPT20H, TNR,
OR6K3, TNS4, RNASE9, ZNF701, TNNT2, ACR, LOC220077, ICOS, LOC643387, ZNF766, IQCF5, IFNAR1, CD300LD-AS1, ZNF468, PIP5K1P1, MAB21L2, CXCL17, FGF22, SUCLA2, PABPC1P2, ZNF550, DSPP, TAS2R20, BRDT, CEP170,
KANK2, SETD6, INTS4P2, C20orf181, C9, HMGB3P22, PTCD2, RFXAP, POMP, DICER1, ARMS2, TRIM66, HAO2, RBP3, LINC00474, TCF21, ACACB, IFNG, TMUB2, PTBP2, RNASE7, VN1R1, H2AC1, SFTPB, S100G,
SEPTIN4, CAVIN4, TEX35, USPL1, LOC644794, HYMAI, PPM1G, HDAC2, CERCAM, LINC02915, RASA3, OASL, P2RX2, NME8, KNOP1, OR13F1, LMF2, FOXD4L3, SEL1L, MFSD6L, DGAT2L6, LOC93622, CCL15, LRRC52, SLC6A6,
CHRNA4, HCG9, ERVMER34-1, CLPSL1, SPMIP10, ZNF708, RBP2, TAS2R8, RCBTB1, LOC400553, HERPUD2, FLJ20518, GTF2A1, CD5, SLC22A7, CAMKV, SART3, WNT3A, TBC1D29P, ZNF740, MAML3, OR51F1, USP9Y, VAPA, SRP19,
RUVBL1, FAM234A, SYCE1, FLG, EPHA6, ADGRG2, HCG27, LOC729887, ACSM6, FERMT2, CPA3, MTERF1, ZNF610, CXCR1, LOXL3, LYPD4, GPR20, LAPTM4A, CELA2B, TTC16, TCF23, CEACAM19, NUDT6, RRM2B, DDX19A,
CNTD1, ZNF345, ST7-OT3, VTA1, ZNF705A, HTR3D, FBXO24, HMGXB4, TRIM72, QTMAN, SOFU1, STC2, LOC100130093, KICS2, LOC100132977, ABCA7, ZNF611, AGR3, PIK3R5, LINC00663, LINC01249, PCBP4, PHAF1, ZNF99, GPAT2,
SRGAP2C, POTEA, BRWD1, ASB10, SLC9B1P1, DNAJB7, CPO, FCRL1, BCORL1, SERPINB2, TBC1D8, ZNF829, MYPN, GSR, CCDC185, SLC17A4, ZBTB46, CD70, EPHA3, RAP2B, OR5D16, TRPC4, PLA2G2D, ZFP3, TRPV6,
BPTF, ZCCHC10, EVPL, C10orf71, ARID3C, ADGRF1, CRB3, LOC441666, SLITRK5, OR52W1, NLN, VN1R5, HOXB6, OR10H3, CRACR2A, SPEM2, G6PC2, TMIGD2, ACP5, ADAMTSL4-AS1, DIXDC1, OR52N5, NUCB1, LOC442517, NHLRC4,
CYP1A2, P2RY10, SPMIP3, SIM2, DEFB128, OR51G1, GPR156, CCDC141, MED15, ACP4, TMEM253, PAX5, HLA-DOB, PLEKHG7, CD164L2, LOC340085, SIRPD, TLX3, PRPSAP1, ZSWIM1, SMARCC1, KCNA3, ZFP37, GPAM, ANKH,
LOC100286895, PHF13, GRK1, SIGLEC1, BRAF, GPR151, PCYOX1L, MAFK, IBA57, PODN, LINC02909, KRTAP13-2, ZNF280B, OR5M9, INHBE, RAB17, NKX6-3, CR2, DNAJB14, ATP7B, ZBTB41, PTPRU, AKAP13, UBR4, SLC10A1,
LINC01140, CD8A, COPS7B, UNC5C, TNRC6B, ZNF836, PARL, ANLN, SPANXN2, OR8S1, TBX19, ZBED2, NRG3, PDP1, RNF222, TSPAN5, OTUD7A, SRFBP1, CD2AP, PRG3, ZNF670, RPF2, KLK12, GPR15LG, OVCH1,
ZNF667, SMR3A, PDIK1L, TNF, APCDD1L, BAG5, DKFZP434A062, FOXK2, ATP10B, GRXCR2, RUFY4, HOXD11, DDX46, LRRC37A6P, EIF4E, TUBA3C, COBL, FRG2C, MIR663AHG, ZFP30, MAGEC1, SYCP3, CEMP1, KIF18B, UBE2J2,
ALS2CL, LOC100130171, ZNF229, KISS1, CHMP5, DOK5, OPN5, OR8I2, BMP1, PTHLH, MUC5AC, CHD9, TMEM239, TAS2R14, FMN1, FRMPD4, COG3, LINC01341, ZNF347, CAPN11, SLAIN2, ZNF284, LRRC37A3, LINC00261, TBCEL,
TRPV5, MALT1, UBR5, ZNF813, LOC389834, PELI2, GC, INSYN2B, ANKRD2, KLHL32, GLYATL1P4, MCUR1, OR10A4, TSSK3, LINC00239, FABP7, TMIGD1, SLC35B4, TAS2R43, ZNF625, ZNF281, PNISR, PLLP, LOC90246, ZNF570,
ARFIP1, CNTFR-AS1, SCFD2, YARS1, TIAM1, ZNF584, HHLA2, INSL4, ADH1A, NKX2-6, ENTPD5, ZNF24, FOXA3, MCHR2-AS1, KLF1, SI, TNFAIP3, PLXNA4, VSIG10L, CYTIP, NKAPD1, DRC12, ORC1, TRIM65, OPN1LW,
TUBA4B, GPR119, LRRC3, NAT16, LOC392352, UNC79, GPR50, OR13A1, TOX4, TMED6, LRRC74BNL, OR11H12, DEFB119, ISX, NHERF2, OR6X1, LINC00543, DCDC1, TBC1D4, TEX36-AS1, KRTAP12-3, CAP1, DMP1, PDE4DIP, APOO,
FAM186B, ZNF79, FAM25C, SYS1, ITGA1, KLF10, IQSEC1, ASXL3, SEMA3C, HTATSF1, LSM12, OR2J2, TAS2R19, LTV1, SCD5, LIPH, MCEMP1, LIAT1, H1-6, HUS1, SPATA46, TASOR2, TENM4, FOXP4, HTR6,
FAM201A, KRTAP19-4, B3GALT2, ZFP57, PHF3, PHETA1, ZNF552, ZNF812P, ALS2, SLC39A9, DANCR, FARP2, MAGEB4, WDR75, ABCB4, VAPB, NYAP1, ZNF709, LOC100132644, RB1, OR1D4, DDX20, TAPBPL, NBPF7P, OCRL,
EXOC2, YY2, KRTAP10-2, TBK1, LOC100131479, PYHIN1, ZC3H7B, GNRH2, CD200R1, OR56B1, OR51S1, HSPD1, RNF182, ZNF404, PDRG1, USP37, SCNN1D, BTBD19, AIMP2, ACTL9, CCR9, MAL, MEOX1, STK31, TOP1MT,
SLC39A5, SEC24A, GORAB, TMPRSS4, ZSCAN21, DTX4, ZNF197, CPAP, SECISBP2L, CCDC149, KLHL29, FOXR1, SACK1A, NCOA3, ADGRE3, WDR33, KBTBD8, CEP135, ADAMDEC1, GPX5, KRTAP21-1, NCR1, RIF1, ARHGEF15, FOXD4,
GHRLOS, CPSF2, RAVER2, ARRB2, DRC5, TSPO, DCAF4L2, ANKRD26, UNC13C, RBM41, ATRX, ATP11B, ZNF148, MTMR7, CCDC184, KRTAP20-1, GATA4, ERC2-IT1, FLJ40288, KPNA3, COX4I2, PRAC1, MPP3, LINC02880, ZNF211,
PSMG2, GPR179, EIF2S1, GTF2B, RAF1, FLJ32790, PPP2R5E, COL22A1, HOGA1, RXFP4, ITGB6, CUL4A, ZNF594, NIPBL, RPEL1, KCND1, EPRS1, EVI5L, RPLP0P2, RLIMP3, OR52A1, KLHL4, MANEAL, USP43, LINC00334,
NUMB, ADAM7, CLUHP3, XRCC4, TMPRSS11F, LOC100132240, PTP4A1, BAHCC1, ZMYM5, FCRL5, NOS2, MYH13, FBXO28, AOC4P, CYP4F12, ZBTB49, NUTM2E, TUBA3E, SLC25A53, MEFV, POU2AF2, PIK3AP1, ZNF100, TUT1, KRTAP4-12,
SCNN1B, OR8B3, PRR15L, EDC4, MAP2, NHLRC2, ARL14, ADAMTS7P3, MYH8, ANKRD33, OMP, ABHD12B, ALDH1L2, ZNF398, GRIA3, GPR142, MAGEE2, CTTNBP2NL, ZNF460, FAM174B, GCSAM, RNF152, AZGP1, DDX10, ZNF616,
ATP2B2, ZC2HC1A, OR51G2, PCDHGA9, AGAP2, MAP2K1, KRTAP19-1, ARHGEF33, PCGF2, GAL3ST3, ABHD10, BHLHE40, ZSWIM9, NIN, ZNF713, LOC100289290, PCDHA8, SLC6A19, LOC649305, DHX33, OR10AD1, UBQLN1, SPATC1L, GLYCTK, KRTAP9-4,
LPL, FBXO10, SLC28A3, NPVF, AADACL3, ALG12, NKAIN2, CUL2, ZNF700, RBM24, RBM44, CCDC112, LSG1, KIRREL3-AS3, POU4F1, WDR81, SAMTOR, NUDCD1, CYP4F11, TTTY22, PARG, FAM110D, SEMA3A, PTPRK, MSL3,
C8A, CHTF8, IGSF9B, CT45A1, ZNF879, POF1B, FOCAD, ZFP41, TNPO1, SLC35E2B, BCLAF3, ASTE1, ZNF530, MTHFSD, OR7G2, ZNF714, TCL6, WFDC10A, RALB, ZNF697, SEMA4B, CD226, MYL2, PCP2, EVX2,
NCKAP1, LOC441455, SERPINI1, TMEM150C, NUDT4B, TBC1D28, CNTNAP3, KLHL11, REG1CP, MPHOSPH6, ZNF566, DNAH5, MINDY2, ITK, GOLGA2P7, SLC6A5, ADRB1, PCLO, U2SURP, TMEM167B, RUNX3, WNT5A, SLC9A2, BCL6, ZNF202,
TNFRSF10A, IFT74, LRRC3C, SCRT2, POFUT1, MOBP, SPAG11B, CLEC4D, SON, LCE1F, FAM157A, MYRFL, LILRA4, SPACA1, OR10V1, TMPRSS2, KLHL17, FBXO34, ALPL, TRIML2, ROCK2, CAP2, SRRM5, CDC5L, LTB4R,
ANKRD13C, GRHL1, SERBP1, PLA2G12B, SMIM11, ZNF551, ZNF844, NUP58, NAG18, IL19, HCCAT5, KRTAP9-8, PDCD4, DMPK, DFFB, ZNF841, SLC18A2, KIR3DL3, GPR150, HIF1A, ASMTL-AS1, PI3, CHST4, ZNF780A, AKAP10,
MYL10, SLC35E4, RSPH6A, ACKR4, EFL1, ABCA4, PCID2, TUBAL3, HEATR5B, PRKG2, GPR85, LOC100288560, GHRHR, TAS2R31, KRT79, MGAT1, NDST2, GSTA5, HDAC9, ZNF217, CLPX, ABRA, PRR34, KRTAP5-2, SPOP,
TRAPPC8, PIWIL2, FCMR, REG4, PCSK9, SLC7A5, EN1, RFPL1, CWC22, BIN3-IT1, PRG2, IL12B, SERPINB7, ZNF471, KRTAP20-2, ZC2HC1B, ZNF354B, TNFSF14, FAABTP, REEP1, FAHD1, TNFRSF8, ZNF676, RESF1, TMEM132D,
IPO13, ZNHIT2, CBY2, ZNF761, KRTAP12-4, MYBPH, USP36, SPATA31D3, LOC100131943, ZNF846, SRGAP2, MMEL1, SENP1, TAAR2, FBXO48, ZNF420, BAGE3, OR10A6, MYH4, TCEANC, BAHD1, AKT3, CANX, ATP13A3, PROX2,
ZNF571, ZNF567, RAB9B, CSN1S1, FAM204A, NEK6, GGT6, OR5B17, CYP2F1, CXCL5, TLR10, JMJD1C, SPATA9, KRT14, CCSAP, SMARCD2, AMDHD2, DLG5, IL1R1, EME2, ALDH1A2, BEND3P3, UNC5B, UBE3A, PRKRIP1,
LMBRD2, LPIN3, MYO18A, DOCK8-AS1, PRSS8, TMEM86A, GJB3, ANKRD18DP, DEFB104A, SNX29, SERPINB4, CCR3, KIR2DS4, SCML1, CLPSL2, SMG1, LTBP2, SLC16A7, ZNF619, TRIP12, GFOD1, RHO, MTHFR, DENND6A, VWA5B2,
KCNH2, LCE5A, SIGLEC6, C3P1, TCEANC2, KCNJ14, WDR3, NRDC, ADGRG6, ADAM20, KCNQ1OT1, ZNF519, PAXBP1, OR5P2, CA2, NAA25, ZNF736, SPHK2, RPSAP15, FADS2, UBE2DNL, INA, HOXD8, SH2D4A, TIGAR,
LOC653602, ZG16B, OR51A7, PRDM6, GKN1, OXLD1, BMI1, KLHDC7A, CPA6, ZNF205, MIER1, CLLU1, C10orf62, MAFIP, OR1N1, AFF2, TAFA1, ARL14EP, TRPA1, OR5H1, CENATAC, SETX, NANOG, GGNBP2, MINK1,
ANKRD13C-DT, MYRF-AS1, ZNF529, RAD50, EPHA7, C16orf90, GAL3ST4, FBXO33, ZNF799, REDIC1, CBX3P2, OR52R1, SIAH2, ZCWPW1, INPP5B, TPT1P13, TMEM81, RUSC1, OR56A5, FAM171A1, NKAPL, SDR16C6P, KCTD18, CNGB3, SNTG1,
SLC71A1, SLC19A1, TDG, SLC22A31, CCL21, LOC100133299, NUDT4, ARIH1, FAM219B, TLX1NB, ALOX12B, SLC39A14, HAGLR, DIMT1, SLC8A1, FLRT2, G6PC1, MYORG, TMEM198B, CAND1, JCHAIN, LOC388242, IFT54, CSNK1D, ANKRD44,
TNFSF9, OXR1, AQP2, ZNF10, TOP1P2, ZNF75D, PISD, CLDN9, FLJ11292, TAS2R4, BPNT2, RNF113B, AREG, PAXIP1-AS2, GNRHR2, DIP2A, TARP, MPC2, FOXD2, IRF2BP1, ST3GAL6, MRPS10, VWA8, INTS10, FAM133B,
NCF1C, RHOBTB3, EPSTI1, KRTAP13-4, GPR137C, WWOX, FGFR4, OR2A4, GH1, RAX2, OTOF, TRAK1, FLJ42627, KRTAP4-5, CYP1A1, TPO, NAP1L4, PKD1P1, SLC26A4-AS1, HOXC4, HCAR2, PPM1F, IL12RB1, GDF5, PHTF2,
CLDN16, PCDHGA7, ZNF324, XIAP, EVI2A, CELF5, SIGLEC5, CHD2, ATRN, RAVER1, ALB, FAT3, SLC27A3, TRIQK, PLCXD3, DCTN1-AS1, TMT1B, PRAMEF1, SLC38A6, BLNK, GZMH, HTR3B, C7orf57, AMZ2P1, FPR2,
CASP12, OR6Q1, C10orf95, RAPGEF1, FLJ38379, C1RL, TRIM54, STK4, OR5M8, FBXL19-AS1, ASCL1, CALHM5, SEH1L, GORASP1, FFAR1, ZNF443, ARID4A, LRCH4, TSSK1B, PIK3R1, PWP1, IL16, LAX1, ILDR1, SYNGAP1,
TAF7L, CCR6, ZNF56P, OSBPL8, PDE4C, GVINP1, CCDC14, PYGO2, WDR19, IQCF2, LYPLA1, LRIT1, SPANXN3, NPY4R, CDR1, TIPIN, ACSBG2, KHDC1L, FTCDNL1, KRTAP12-2, PHACTR3, CTRC, PAPPA, POC5, KRTAP10-11,
ZNF302, TEX19, CRIM1, MOCS2, PAPPA2, KRTAP9-2, CLDN14, RAP2A, CERS6, KRTAP17-1, NACAD, SPAST, C18orf54, POMT2, CUL5, UBA6, ZNF430, POLK, IPO5, RELCH, CYP2A13, UTP25, ELAVL2, ZNF208, HMGA1,
PANK2, LOC643085, ASPN, SAXO1, PRDM8, LINC01096, CCDC78, MYH11, HDAC10, ZNF663P, ANKRD34B, OTUD4, ZNF2, NSMAF, LOC100288233, MATCAP2, TARM1, ERCC6L2-AS1, RSF1, DLG1, ALX1, TRIM42, CASZ1, TMEM185B, ADAMTS13,
ACTN3, INHBA, SLC45A3, AP2A1, RIN3, PROK1, DIS3, PDCD10, ZKSCAN8P1, ZNF614, GALNT6, ESF1, BACH1, ZNF223, ALOX15, PPM1L, CDKL4, OR7C2, SNTN, ADGRD2, IQCJ, BMS1P4, RRP15, CLLU1-AS1, SYT8,
CELA1, ZBTB37, KCTD7, SHPRH, OR11H6, TREML1, RBMXL1, RPL15, RAPGEF3, MTMR8, CEP164, EHF, LRP11, CMTM2, IFNA16, ATP11C, DNAL1, ITIH2, RIPK3, TNFSF13B, PFKM, PLA2G4D, HEYL, OR1A2, C4BPA,
MC5R, LY6G6E, USF1, GAS6, CEP85, OR1A1, QSOX1, LDHC, TSSK2, CTLA4, KCTD21, PCSK2, CEBPB, NOTUM, KMT2C, HTR2B, SDAD1, KRTAP5-6, ATP2B1, ATG4A, FIGLA, ALOX12P2, ACSL1, EXOC4, ACTN2,
LIPT1, HMHB1, GUCY1B1, MYMK, GGN, TNK1, ZNF319, G2E3, SFTPA1, NBPF4, MBD3, PPIAP26, CARNMT1, KIDINS220, PSG11, PEX5L, LYRM7, ZNF250, WDR20, OSGIN1, DEFB132, RPL7, ORMDL1, KRTAP4-2, PPEF1,
AKAP7, LHFPL7, MBD4, ARHGAP44, GHRL, PCDHGC3, LINC00670, CFAP161, ZBTB35, STRIP1, SPATA31J1, COPS2, NCKAP5, SEC24D, OVCH2, LINC00917, ZNF565, ZNF43, LOC100129434, PATE3, CABLES1, ELK3, ACVR1C, SUMO4, TDRD7,
BTNL2, DPRX, RALGAPA1, P4HA2, TAAR6, C2CD4A, ACOT6, PNPLA5, SLC46A1, ZNF680, FAM135A, PTER, ZRANB1, WDR89, PEX10, KCNT1, GRHL2, FIMP1, HOXB7, ZNF695, TSNARE1, THSD7A, VASH2, ZBP1, SH3YL1,
PRSS36, TWIST1, PTPRD, DACT1, LOC284837, SLC67A2, ZNF32, LPAR5, N4BP3, ANKRD31, CAMK4, SBNO1, ABCC13, TMPPE, PHF8, ANKRD12, SYDE2, ZNF587, STARD7-AS1, PRM2, MIA3, OR10P1, USP9X, TMEM121B, GOLPH3,
VSTM5, C16orf96, KCNG3, OR10K1, TCEAL1, SNX12, ZBTB39, ZNF549, CDPF1, ZNF707, DYRK2, UGT2B17, ZNF33B, JMY, CFAP46, MAK16, SBDSP1, LPGAT1, USP46, OTC, PTGES, PLAA, ABCC2, ZKSCAN4, FCF1,
CYLC1, ARL6, KBTBD11, PHLPP2, LONRF1, DNAL4, LCE1B, ANO7, SLK, RBM46, NUP62, SLC34A1, SAP130, OR2G6, TSC1, SIGLEC17P, SC5D, RPS6KA5, C20orf144, SMPDL3A, MMP16, LY6G5B, ZNF652, ZNF280D, MIR17HG,
RHOQP3, SOS1, CLCF1, VSTM2B, TCAM1P, ODAD4, KIAA0087, SETD2, SHISA2, TMEM145, NPAP1, SPAM1, TMEM161B, LOC441728, VSTM1, LRCH1, AP3S1, DENR, TMEM87A, CD86, PIBF1, ACTL8, ZNF28, OR1D2, ZNF502,
LINC02870, CHL1, MTIF2, TMEM150B, PGK2, SMCR8, LARP1BP1, SORCS1, TAS2R60, PDGFA, KREMEN1, EQTN, EDEM3, EDA, GSTA3, PAK2, RGL1, PCDH15, ZNF507, OGFR, TASOR, DHFR2, KRT9, MAP3K11, EIF3E,
FOXD3, LVRN, GPR107, LRRC4, ZNF92, ZNF354A, TCN1, PI16, OLMALINC, KLHL26, ZNF134, ZNF583, BPNT1, ZNF416, ABCD2, SNX18, GRID2IP, HELQ, THEMIS, ZNF791, LOC100129034, AMHR2, CRBN, ZFP82, TYRP1,
PRDM15, SLC17A3, MYB, FOXE3, ASTL, TBC1D12, ERCC4, LCN6, RALGAPA2, CYP2W1, HOXA11, PADI6, NRIP2, UFM1, LOC728739, RBMY1A3P
